neurexin
Homo sapiens, Harmonizome dataset GeneRIF Biological Term Annotations

Set type: biological term
Association: gene-biological term associations from literature-supported statements describing functions of genes
Measurement: association by literature curation

Genes (14):
- ACHE (acetylcholinesterase (Yt blood group))
- AFDN (afadin, adherens junction formation factor)
- BCR (BCR activator of RhoGEF and GTPase)
- CLSTN3 (calsyntenin 3)
- CNTNAP2 (contactin associated protein 2)
- GSK3B (glycogen synthase kinase 3 beta)
- KRT7 (keratin 7)
- MT1E (metallothionein 1E)
- NLGN1 (neuroligin 1)
- NLGN4X (neuroligin 4 X-linked)
- NRXN1 (neurexin 1)
- NRXN3 (neurexin 3)
- NXPH1 (neurexophilin 1)
- PSEN1 (presenilin 1)
